Organism: Homo sapiens
Source: Harmonizome dataset GO Biological Process Annotations
Set type: biological process
Association: gene-biological process associations from curated gene annotations
Measurement: association by literature curation

Genes (25):
- AGL (amylo-alpha-1,6-glucosidase and 4-alpha-glucanotransferase)
- AKT1 (AKT serine/threonine kinase 1)
- AKT2 (AKT serine/threonine kinase 2)
- GBE1 (1,4-alpha-glucan branching enzyme 1)
- GCK (glucokinase)
- GYG1 (glycogenin 1)
- GYG2 (glycogenin 2)
- GYS1 (glycogen synthase 1)
- GYS2 (glycogen synthase 2)
- NHLRC1 (NHL repeat containing E3 ubiquitin protein ligase 1)
- NR1D1 (nuclear receptor subfamily 1 group D member 1)
- PER2 (period circadian regulator 2)
- PGM1 (phosphoglucomutase 1)
- PGM2 (phosphoglucomutase 2)
- PGM2L1 (phosphoglucomutase 2 like 1)
- PGM5 (phosphoglucomutase 5)
- PHKG1 (phosphorylase kinase catalytic subunit gamma 1)
- PHKG2 (phosphorylase kinase catalytic subunit gamma 2)
- PPP1R3C (protein phosphatase 1 regulatory subunit 3C)
- PRKAG3 (protein kinase AMP-activated non-catalytic subunit gamma 3)
- RPS27A (ribosomal protein S27a)
- UBA52 (ubiquitin A-52 residue ribosomal protein fusion product 1)
- UBB (ubiquitin B)
- UBC (ubiquitin C)
- UGP2 (UDP-glucose pyrophosphorylase 2)

Set: glucan biosynthetic process
The chemical reactions and pathways resulting in the formation of glucans, polysaccharides consisting only of glucose residues. (Gene Ontology, GO_0009250)
Link: http://amigo.geneontology.org/amigo/term/GO:0009250
